mitotic spindle pole
Xenopus laevis, Gene Ontology annotations

Either of the ends of a mitotic spindle, a spindle that forms as part of mitosis, where spindle microtubules are organized; usually contains a microtubule organizing center and accessory molecules, spindle microtubules and astral microtubules.

Identifier: GO:0097431
Parent terms: is a spindle pole; part of mitotic spindle
Aspect: cellular component
Evidence codes: ISS sequence or structural similarity

Genes annotated directly (3):
- bccip.L (BRCA2 and CDKN1A interacting protein L homeolog): located in, ISS
- katna1.S (katanin p60 (ATPase containing) subunit A 1 S homeolog): located in, ISS
- sack1d.L (scaffolding CK1 anchoring protein D L homeolog): located in, ISS
